intramolecular transferase activity
Bos taurus, Gene Ontology annotations

Catalysis of the transfer of a functional group from one position to another within a single molecule.

Identifier: GO:0016866
Synonyms: mutase activity
Parent terms: is a isomerase activity
Child terms with annotated genes: methylmalonyl-CoA mutase activity (1); pseudouridine synthase activity (13); intramolecular phosphotransferase activity (13); intramolecular aminotransferase activity (1); oxidosqualene cyclase activity (1); intramolecular hydroxytransferase activity (2)
Aspect: molecular function
Evidence codes: IEA electronic annotation

Genes annotated directly (2):
- LSS (lanosterol synthase): enables, IEA
- MMUT (methylmalonyl-CoA mutase): enables, IEA

Further genes annotated to more specific terms (29):
PMM2, PGAM2, PGM3, PUS10, PGM5, PUS3, RPUSD4, TRUB1, DKC1, PUS7L, LOC782057, TMEM86B, PUS1, RPUSD1, TRUB2, PGM1, PGM2, ALOX15, RPUSD3, RPUSD2, BPGM, E1B959, PGM2L1, PGAM1, PUS7,
LOC112447087, PMM1, PUSL1, ALOXE3
